Organism: Nakaseomyces glabratus CBS 138
Source: Gene Ontology annotations
Aspect: molecular function
Evidence codes: IEA electronic annotation

Genes annotated directly (1):
- IDH1: enables, IEA

GO term: isocitrate dehydrogenase (NAD+) activity
Catalysis of the reaction: isocitrate + NAD+ = 2-oxoglutarate + CO2 + NADH.
Identifier: GO:0004449
Synonyms: isocitrate dehydrogenase (NAD) activity; isocitrate:NAD+ oxidoreductase (decarboxylating); NAD dependent isocitrate dehydrogenase activity; NAD isocitrate dehydrogenase activity; NAD isocitric dehydrogenase activity; NAD-linked isocitrate dehydrogenase activity
Parent terms: is a isocitrate dehydrogenase [NAD(P)+] activity
